# Kinome_1852

Organism: Homo sapiens
Source: DSigDB
Evidence: kinase inhibitor profiling, Roche panel

Targets (3):
- HIPK4 (homeodomain interacting protein kinase 4): Ki 10.0 nM
- RET (ret proto-oncogene): Ki 7.94328 nM
- FRK (fyn related Src family tyrosine kinase): Ki 1.99526 nM
